Organism: Mus musculus
Source: Enrichr library MGI Mammalian Phenotype Level 4 2024
Set type: genes associated with a phenotype
Resource: http://www.informatics.jax.org/

Genes (22):
Tob1, Csf1, Gsk3b, Pparg, Smurf1, Src, Tcirg1, Sost, Lgals3, Ltbp3, Sfrp4, Tyrobp, Mmp13, Siglec15, Fndc5, Gab2, Spon1, Ctsk, Zfp467, Pcdh7, Npffr2, Plxna1

Gene set: Increased Trabecular Bone Mass MP:0010872
